microRNA set: GYS1
Species: Homo sapiens
Database: miEAA, miRTarBase mature

microRNAs (24):
- hsa-let-7b-5p
- hsa-miR-122-5p
- hsa-miR-20a-3p
- hsa-miR-2276-5p
- hsa-miR-26b-5p
- hsa-miR-27a-3p
- hsa-miR-27b-3p
- hsa-miR-3183
- hsa-miR-3191-5p
- hsa-miR-324-5p
- hsa-miR-326
- hsa-miR-330-5p
- hsa-miR-4723-3p
- hsa-miR-516b-5p
- hsa-miR-518c-5p
- hsa-miR-5196-3p
- hsa-miR-6081
- hsa-miR-6764-3p
- hsa-miR-6769b-3p
- hsa-miR-6817-3p
- hsa-miR-6824-3p
- hsa-miR-6873-3p
- hsa-miR-7110-3p
- hsa-miR-7111-3p
